Organism: Homo sapiens
Source: Harmonizome dataset CCLE Cell Line Gene CNV Profiles
Set type: cell line
Association: gene-cell line associations by copy number variation of gene across cell lines
Measurement: copy number variation by microarray

High copy number (331):
ZNF335, MYADM, DPRX, MIR512-2, LOC284379, MIR1323, MIR498, MIR512-1, MIR515-1, MIR520E, MIR519E, MIR515-2, MIR518C, MIR518B, MIR524, MIR518F, MIR520A, MIR520F, MIR520C, MIR525, MIR519D, MIR519C, MIR520B, MIR526B, MIR1283-1,
MIR521-2, MIR526A1, MIR517A, MIR523, MIR517B, MIR520G, MIR520D, MIR516B1, MIR517C, MIR518D, MIR518A2, MIR519A1, MIR518E, MIR516A1, MIR518A1, MIR521-1, MIR522, MIR527, MIR520H, ZNF331, ARL6IP6, DPP8, SMIM1, GFOD3P, CCDC27,
LINC01134, DFFB, LRRC47, C1orf174, CEP104, MYBPH, MIR1283-2, MIR516A2, MIR519A2, PRKCG, MIR519B, MIR516B2, MIR526A2, WRAP73, TPRG1L, TP73, LINC01346, LOC283335, HACD3, NLRP12, MIR372, MIR371A, MIR371B, MIR373, EIF4B,
LOC284661, MIR551A, DAPK2, TMEM50A, MIR4251, PRDM16-DT, ACTRT2, MEGF6, ARHGEF16, P2RX7, LOC100129534, GABRD, C12orf43, OASL, HNF1A-AS1, HNF1A, PRDM16, ACADS, RPLP0, GCN1, PXN-AS1, PXN, KLHL17, HES4, PLEKHN1,
PERM1, ISG15, LOC100130417, NOC2L, FNDC10, MIB2, SSU72, RER1, PEX10, MORN1, HES5, PRXL2B, TNFRSF14, LOC115110, PLCH2, SKI, PANK4, FAAP20, MMEL1, CALML6, TMEM52, GTF2H3, SPPL3, POP5, MIR4700,
MLEC, UNC119B, CABP1, COX6A1, SIRT4, PLA2G1B, MSI1, TTC34, CACNG7, HUNK, ATAD3A, TMEM240, SAMD11, CFAP74, SLC35E2B, MMP23B, SDHAP1, NADK, PRKCZ, TRIAP1, RNF10, SRSF9, GATC, DYNLL1, NRAV,
COQ5, RPL23AP7, CCNL2, LOC148413, MRPL20, MXRA8, AURKAIP1, VWA1, TMEM278, ANKRD65, ATAD3C, ATAD3B, FAM41C, AGRN, RNF223, TAS1R3, CPTP, DVL1, INTS11, PUSL1, ACAP3, LINC01128, MMP23A, SFSWAP, MREG,
C1orf159, ALK, TAFAZZIN, DNASE1L1, SLC10A3, SCNN1D, LINC01342, MIR200B, MIR429, MIR200A, GNB1, MMP17, ABCA12, FN1, LINC00607, GDI1, FAM50A, ATP6AP1, PLXNA3, LAGE3, UBL4A, LRCOL1, P2RX2, TCTN2, PUS1,
DDX51, NOC4L, TNFRSF18, B3GALT6, TTLL10, TNFRSF4, SDF4, PGAM5, PXMP2, POLE, ATIC, LOC440117, LOC100130238, SNORA49, EP400P1, ULK1, EP400, GALNT9, ANKLE2, C1QTNF12, UBE2J2, LINC00943, LINC00944, LINC00339, RALY,
BCAS1, CHFR, GOLGA3, LOC100128554, LINC00939, CDK2AP1, SMIM22, SBNO1, ROGDI, GLYR1, UBN1, HCAR3, HCAR1, DENR, HCAR2, CDC42, FBRSL1, RSRC2, KNTC1, GSTM2, CCDC92, DNAAF8, SEPTIN12, ZNF500, LOC100507091,
MTRFR, MPHOSPH9, DDX55, VPS37B, ABCB9, ARL6IP4, MIR4304, OGFOD2, HIP1R, CCDC62, MSTO1, ZNF10, HNRNPCL2, ZNF605, UBALD1, C16orf96, ATP6V0A2, RILPL2, KMT5A, DNAH10, NUDT16L1, PITPNM2, MGRN1, GALNT15, OR4F4,
SNRNP35, RILPL1, MIR3908, TMED2, ASH1L-AS1, AACS, ZNF268, NAGPA-AS1, CDIP1, NMRAL1, HMOX2, ZCCHC8, ZNF26, ANKS3, ZNF140, NAGPA, ALG1, EEF2KMT, C16orf89, ZNF664, CFHR4, TMEM132B, EIF2B1, SEC14L5, MIR3612,
DHX37, ASH1L, RFLNA, SLC15A4, GLT1D1, PIWIL1, LOC100190940, FZD10, FZD10-AS1, PPL, ZNF84, MIR5188, UBC, BRI3BP, LINC02393, SCARB1, RAN, LINC01257, RIMBP2, STX2, ZNF664-RFLNA, MIR3916, LINC00507, NCOR2, ZNF124,
ADGRD1, ESPNP, ZNF385B, SLC35E2A, CDK11A, CDK11B

Low copy number (644):
SNORD115-9, ROCK2, SNORD115-12, SNORD115-5, SNORD115-11, SNORD115-43, SNORD109A, SNORD109B, SNORD115-10, SNORD115-29, SNORD115-36, PPP3CA, SLC38A4, GBA3, GUCY1A1, PLA2G6, TXN2, TUSC7, GABRA5, DISP2, PHGR1, PAK6, PAK6-AS1, ANKRD63, CCDC9B,
PLCB2, LINC00602, TBXT, SNORD115-47, SNORD115-42, SNORD115-45, SNORD115-44, SNORD115-25, SNORD115-40, SNORD115-48, SNORD115-24, SNORD115-26, PWAR4, SNORD115-37, SNORD115-41, SNORD115-34, SNORD115-28, SNORD115-35, SNORD115-30, SNORD115-38, SNORD115-33, SNORD115-22, SNORD115-39, SNORD115-23, SNORD115-31,
SNORD115-32, SFT2D1, PRR18, LOC100289495, MPC1, MIR1913, KNSTRN, IVD, RNASET2, TMCO5A, MIR211, MTMR10, FAN1, LOC283710, MIR3939, GPR31, RHOV, CHAC1, VPS18, DLL4, SPINT1, MRPL42P5, RPUSD2, BAHD1, CHST14,
WHAMMP1, FGF7, EID1, SLC24A5, CTXN2, MYEF2, EMC4, NUTM1, LPCAT4, THBS1, BUB1B, SRP14, SRP14-DT, FBLN1, ELL3, PIN4P1, SNORD115-27, MIR1282, SERF2-C15ORF63, SERF2, SERINC4, HYPK, RPS6KA2-IT1, TERB2, GJD2,
ACTC1, NSMCE3, KLF13, MAP1A, TSLIG3B, LINC02694, RASGRP1, GOLM2, CATSPER2P1, PDIA3, PPP1R14D, MAPDA, LCMT2, TUBGCP4, EPB42, ZSCAN29, GCHFR, ZFYVE19, RAD51, RAD51-AS1, DNAJC17, RMDN3, C15orf62, KNL1, LTK,
OIP5-AS1, CHP1, NDUFAF1, OSBPL6, EMC7, PGBD4, SECISBP2L, CEP152, DUT, STARD9, CDAN1, TTBK2, LRRC57, HAUS2, SNAP23, CAPN3, ZNF106, SORD, INO80, ARHGAP11A, SCG5, GREM1, RPAP1, EIF3J-DT, EIF3J,
CTDSPL2, NOP10, JMJD7, PLA2G4B, MIR4310, JMJD7-PLA2G4B, LINC02915, LINC00929, MIR627, AFG2B, GATM, SLC28A2, GPR176, SNORD115-20, MFAP1, WDR76, UBE3A, EXD1, ITPKA, RTF1, LINC00473, DUOXA2, DUOXA1, DUOX1, DUOX2,
AFDN-DT, GANC, VPS39, TMEM87A, AFDN, TRIM69, SPRED1, HERC2P10, CEP43, MLST8, MIR940, PGP, ECI1, MIR4717, DNASE1L2, E4F1, BRICD5, MIR3677, RNPS1, SNHG9, SNORA78, RPS2, SNORA10, SNORA64, RAB26,
MIR3180-5, MIR4516, SNORD60, RPL3L, NPW, NDUFB10, ZNF598, SYNGR3, MSRB1, RNF151, TJP1, MEIOB, FAHD1, MIR3177, CCNDBP1, TMEM62, CCDC32, TP53BP1, OIP5, NUSAP1, TGM7, LOC652276, FLJ42627, MIR147B, SLC30A4,
COXFA4L3, BLOC1S6, CAHM, UBR1, SGCZ, TYRO3, TMCO5B, NDUFAF4P1, COPS2, MIR4716, SLC12A6, GALK2, LOC100289656, CHRM5, ERVK13-1, HS3ST6, FSIP1, BMF, SNORD115-18, SNORD115-19, SNORD115-21, SNORD115-15, SNORD115-13, SNORD115-17, SNORD115-14,
SNORD115-16, C6orf118, ZNF770, MIR4715, LINC00254, TCP10L2, TCP10L3, HGC6.3, KCTD5, MIR3178, TBC1D24, TEDC2, CEMP1, ABCA17P, NTN3, CCNF, AMDHD2, ATP6V0C, ABCA3, PDPK1, FRMD5, TRAF7, CASKIN1, DHCR24, NTHL1,
GFER, NHERF2, PKD1, MIR1225, TBL3, NOXO1, SPSB3, IGFALS, NUBP2, HAGH, JPT2, TBP, PDCD2, PSMB1, TTLL2, HMGN2P46, SQOR, UNKL, UQCC4, CCDC154, GNPTG, TSR3, DKFZp451B082, MIR3942, MIR626,
DNAH7, LOC154449, DLL1, MIR4644, FAM120B, LOC145845, CSNK1A1P1, KATNBL1, MAPKBP1, MGA, ANP32AP1, PPIP5K1, SOX8, BAIAP3, LMF1, FBXL16, ANTKMT, METRN, HAGHL, CCDC78, CIAO3, C1QTNF8, SSTR5-AS1, SSTR5, PLA2G4D,
PRSS27, SRRM2-AS1, AQR, CCR6, TSC2, TGM5, MLF1, DACT2, MIR4510, ANOS1, FAM20A, CLCN7, TMEM204, FAM227B, SHC4, PACRG-AS1, HERC2P7, OTUD7A, C6orf120, PHF10, DYNLT2, ERMARD, CLMN, THBS2, HCG22,
IGSF9B, CKMT1B, UBE2I, EME2, NME3, MRPS34, GNG13, PRR25, WDR24, PATL2, GOLGA8EP, METTL26, WFIKKN1, MCRIP2, SPG11, PRSS21, ZG16B, FLYWCH2, SRRM2, PRSS41, PRSS33, PRSS30P, ELOB, PRSS22, PDE10A,
KIF25, PWAR1, SNORD115-1, SNORD116-8, SNORD115-2, SNORD116-6, SNORD116-26, SNORD116-22, SNORD116-23, SNHG14, SNORD116-24, SNORD116-28, SNORD116-10, SNORD116-12, SNORD116-20, SNORD116-14, SNORD116-16, SNORD116-4, SNORD116-15, SNORD116-13, SNORD116-11, SNORD116-27, SNORD116-18, SNORD116-21, SNORD116-19,
SNORD116-1, SNORD116-25, SNORD116-17, SNORD107, SNORD64, SNORD108, PWAR5, PWARSN, SNURF, SNORD115-3, NPAP1, SNORD116-5, SNORD116-2, SNORD116-7, SNORD116-3, SNORD116-9, CRAMP1, WHAMMP3, GOLGA8IP, DPH6, MEIS2, UNC93A, CDIN1, LINC00242, TPSB2,
TPSAB1, FBN1, EIF2AK4, SPTBN5, RHBDL1, TTC28, TNFRSF12A, BICDL2, ZSCAN10, MMP25, KREMEN2, PAQR4, GREP1, CLDN9, HCFC1R1, FLYWCH1, THOC6, PKMYT1, CLDN6, LOC100128770, SNORD116-29, PTX4, TUBGCP5, NIPA1, B2M,
FRMD1, GOLGA6L7, PDCD6IPP2, MIR662, NHLRC4, PIGQ, STUB1, JMJD8, WDR4, MAPK8IP3, SLC12A1, DECR2, WDR90, RHOT2, TPSD1, ZNF205, ZNF205-AS1, ZNF213, AVEN, IL32, HERC2P2, LINC00574, PRR35, ENTREP2, MSLN,
CHTF18, PWRN1, PHF14, ZNF263, LINC00921, ZNF75A, TIGD7, OR1F2P, OR1F1, ZNF200, FOXA1, MKRN3, MIR4508, NDN, TELO2, LOC283683, LINC00235, MIR5587, CAPN15, MIR3176, GOLGA6L1, EHD4, NME4, PGAP6, LOC100134368,
C16orf90, ZNF174, IFT38, MTRNR2L4, OR2C1, ZSCAN32, MEFV, PLA2G4E, ATP10A, MAGEL2, ARHGAP11B, GOLGA8T, SLX4, IFT140, NLRC3, NIPA2, HERC2P9, PARD3B, MRPL28, LINC01558, ZNF597, NAA60, APBA2, WDR27, QKI,
RAB40C, RAB11FIP3, CNTNAP5, HBA1, HBQ1, HBA2, HBM, PWRN2, TRPM1, LOC100288637, GABRG3, SNRNP25, POLR3K, OCA2, DKK4, VDAC3, OR4N3P, ALLC, UCK2, CATSPER2, SMIM19, STAG1, KAT6A, LOC100128714, PPP2R2B,
LUC7L, POLB, REREP3, SNORD115-4, LINC02249, LOC150776, CYFIP1, PLA2G4F, AP3M2, RPUSD1, ARHGDIG, PDIA2, HBZ, SLC20A2, MBP, CHRNA7, STRC, CIMIP6, FMN1, MPG, PLAT, MIR486-1, NKX6-3, GINS4, WDR7,
NPRL3, APOL4, FBXL7, SNORD115-6, SHROOM2, CKMT1A, SHF, RHBDF1, GABRB3, GOLGA7, RGS11, ABCC6, GOLGA8S, ZNF185, KCNIP4, SNORD115-7, TBL1X, SNRPN, CHRFAM7A, SEMA6D, FAM234A, AXIN1, IKBKB, COL23A1, ANKRD40,
ST6GAL1, SFRP1, LRRN3, LUC7L3, TMEM92, SAMD14, PDK2, SNORD115-8, DLX3, DLX4, FAM117A, SLC35B1, FLJ45513, TAC4, KAT7, H1-9P, SGCA, PPP1R9B, COL1A1, GPAT4, CHAD, RSAD1, ACSF2, EPN3, MYCBPAP,
SPATA20, CACNA1G-AS1, MRPL27, LRRC59, EME1, HERC2, DPH6-DT, ABCC3, XYLT2, TOB1-AS1, WFIKKN2, TOB1, LOC284080, HOXB7, ABCA9, ABCA8, MIR4524B, MIR4524A, ABCA10

Gene set: HUH6
A immortal human liver-derived cell line cell that has the characteristics: Hepatoblastoma. Said albumin and alpha-fetoprotein producing. (Cell Line Ontology, CLO_0050851)
